# pes

Organism: Danio rerio
Source: FishEnrichr library GO Biological Process 2018
Set type: genes annotated to a Gene Ontology biological process

Genes (53):
angpt1, ap1m1, ap1m2, ap1m3, asphd1, bicdl1, btbd9, cntn2, cops6, ecrg4a, ecrg4b, eif3ha, eif3hb, etf1b, exosc3, exosc8, foxb1b, gnrh2, gnrh3, hnmt, klhl17, kmt2d, lzic, map2k5, mapk3,
mdkb, meis1a, mob1a, nono, pagr1, psen1, psen2, pycr1b, scgn, sema4d, sfpq, six3a, six3b, slc23a1, smo, sox1a, sox1b, sox21a, sox21b, sox8a, sox8b, tbcd, tbx2b, tcf4, tfpi2,
thnsl2, tpp1, zic1
